Organism: Mus musculus (genes given as human orthologs)
Source: Harmonizome dataset MPO Gene-Phenotype Associations
Set type: phenotype
Association: gene-phenotype associations from phenotyping studies of knockout mice
Measurement: association by various assays depending on phenotype

Genes (487):
ABCG1, ABL1, ACKR3, ACSL3, AFF1, AICDA, AIRE, AKAP13, AKAP9, AMPD3, APEX2, APLF, APOE, AR, ARHGDIB, ARHGEF1, ARHGEF4, ARHGEF6, ARID3A, ARID4A, ARID5B, ASXL1, ATM, ATP11C, AVPR1A,
B3GNT5, BACH2, BAD, BANK1, BATF, BAX, BCL10, BCL11A, BCL2, BCL2L11, BCL3, BCL6, BCLAF1, BIRC3, BLNK, BMAL1, BMF, BST1, BTK, BTLA, BUB1B, C1orf198, CARD11, CBFA2T3, CCDC171,
CCND3, CCR10, CCR2, CCR6, CCR7, CCR9, CD19, CD22, CD274, CD28, CD300C, CD36, CD37, CD3E, CD4, CD40, CD40LG, CD5, CD69, CD72, CD74, CD79A, CD79B, CD80, CD81,
CD83, CD84, CDH17, CDKN1A, CDKN2B, CDKN2C, CDS2, CEBPB, CEBPE, CHRNA9, CHRNB2, CHST1, CLEC10A, CLK1, COL10A1, COMMD3-BMI1, CORO1A, CR2, CREBBP, CRLF2, CSF1, CTCF, CUX1, CXCL12, CXCR2,
CXCR4, CXCR5, CYCS, CYLD, DAPP1, DCK, DCLRE1C, DEF6, DGKZ, DKC1, DLK1, DLL1, DOCK2, DOCK8, DOK1, DTX1, EBF1, EEF1A2, ELF1, ELF4, ELMOD1, EP300, EPS15, ERCC1, ERG,
ERN1, ESR1, ESR2, ETS1, EWSR1, EXO1, F3, FAS, FASLG, FBN1, FBXO7, FCAMR, FCER2, FCGR2B, FCMR, FES, FLI1, FLT3, FLT3LG, FNIP1, FOS, FOXN1, FOXP1, FSHR, FUS,
FZD9, GABPB2, GALNT1, GALR2, GAPT, GCNT1, GCNT2, GFI1, GIMAP1-GIMAP5, GIT2, GNRH1, GON4L, GPR132, GPR183, H2AX, HAX1, HCLS1, HELLS, HLA-DQB1, HOXC4, HPRT1, HRH1, HSD17B11, HTRA2, ICOS,
ICOSLG, ID3, IFNB1, IFNGR2, IGHD, IGHG1, IGHM, IGKC, IGLC1, IGLL1, IKBKG, IKZF1, IKZF3, IL10, IL12RB2, IL2, IL21, IL2RB, IL2RG, IL5, IL5RA, IL6, IL6ST, IL7, IL7R,
INPP5D, IRAK4, IRF2, IRF4, IRF8, ITFG2, ITGA4, ITGAL, ITGB2, ITGB7, ITK, JAK1, JAK3, JCHAIN, KAT6A, KIT, KL, KLHL6, KLRK1, KMT2A, KMT2E, KPTN, LAIR1, LAT, LBR,
LCN2, LIG4, LILRB3, LILRB4, LNX1, LRMDA, LTA, LTB, LTBR, LY86, LY96, LYL1, LYN, MADCAM1, MALT1, MAML1, MAP3K14, MARK2, MAVS, MCF2L, MCPH1, MDC1, MDM2, MED18, MEFV,
MFNG, MGAT2, MINDY1, MIR150, MIR155, MIR210, MPZL2, MRAS, MRE11, MS4A1, MSH2, MSI2, MTOR, MTSS1, MYB, MYBL1, MYC, MYD88, MYL12A, MYO1G, MYSM1, MYT1L, NBN, NCKAP1L, NCOA3,
NEDD4, NEDD9, NF1, NFATC2, NFIL3, NFKB1, NFKB2, NFKBIA, NFKBIB, NFKBID, NHEJ1, NKX2-3, NLK, NLRP6, NOTCH2, NPY1R, NR1D2, NR3C1, NUP98, ORAI1, OTUD7B, PARL, PARP14, PARVB, PAWR,
PAX5, PBX1, PCNA, PDCD1, PEDS1, PELI1, PEX3, PFDN1, PGAP3, PGM3, PHC1, PICALM, PIK3AP1, PIK3C2A, PIK3CD, PIK3R1, PKN1, PLCD1, PLCG2, PLCL2, PMS2, PNP, POLB, POLL, POLM,
POLQ, POU1F1, POU2AF1, POU2F2, PPARG, PPM1D, PRDM1, PRKCB, PRKCD, PRKCH, PRKCZ, PRKDC, PTGS2, PTPN2, PTPN22, PTPN6, PTPRC, PTPRCAP, PTPRJ, RAD50, RAG1, RAG2, RASA3, RASGRP1, RASGRP3,
RASSF2, RASSF5, REL, RELA, RELB, REV1, REV3L, RGS1, RGS13, RGS3, RHBDF2, RHOG, RIC1, RIF1, RIGI, RNASE10, RNF168, RNF8, RPL22, RRAS, RRAS2, RUNX2, RUVBL2, S1PR1, S1PR2,
SAMSN1, SASH3, SCARF1, SCMH1, SEMA4D, SEPTIN8, SERPINI2, SFN, SGPL1, SH2B2, SH2B3, SH2D1A, SH2D3C, SH3BP2, SHARPIN, SHCBP1, SIAE, SIGLEC1, SIGLEC10, SIRT6, SKAP2, SKP2, SLCO1A2, SLPI, SMAD3,
SMAD7, SMARCAL1, SOCS1, SOX4, SP3, SPEN, SPHK1, SPHK2, SPI1, SPIB, SPNS2, SPPL2A, SPTA1, SSBP2, ST6GAL1, STAT6, STK4, SWAP70, SYK, SYTL1, TAC4, TANK, TCF12, TCF3, TCF4,
TCF7, TCIRG1, TDP2, TERC, TET2, TGFBI, THEMIS, TICAM1, TIPE2, TIRAP, TLR4, TLR7, TLR8, TLR9, TMC6, TNF, TNFAIP3, TNFRSF11A, TNFRSF11B, TNFRSF13B, TNFRSF13C, TNFRSF17, TNFRSF21, TNFSF11, TNFSF13,
TNFSF13B, TNFSF15, TNIP1, TOM1L2, TP53, TP53BP1, TRAF2, TRAF3, TRAF3IP2, TRAF5, TRAF6, TRIB2, TSHR, TWSG1, TYROBP, UBE2N, UNC93B1, UNG, URI1, VAV1, VAV2, VCAM1, VCF1, VPREB1, WAS,
WDR37, WIPF1, XRCC5, XRCC6, ZAP70, ZBTB1, ZBTB7A, ZC3H12A, ZC3HC1, ZEB1, ZNF318, ZNF335

Gene set: abnormal b cell morphology
any structural anomaly of lymphocytes that expresses membrane-bound immunoglobulin complexes in the mature form, and differentiate into antibody-secreting plasma cells and memory cells upon interaction with antigen; B cells are the primary lymphocyte responsible for humoral immunity, and are most effective against extracellular pathogens (Mammalian Phenotype Ontology, MP_0004939)
Link: http://www.informatics.jax.org/searches/Phat.cgi?id=MP:0004939
